Organism: Homo sapiens
Source: Probes & Drugs

Targets (38):
- ALPG (alkaline phosphatase, germ cell): biochemical pActivity 4.17
- ALPL (alkaline phosphatase, biomineralization associated): biochemical pActivity 4.28
- APEX1 (apurinic/apyrimidinic endodeoxyribonuclease 1): biochemical pActivity 4.8
- AURKA (aurora kinase A): biochemical pActivity 6.07
- BLK (BLK proto-oncogene, Src family tyrosine kinase): biochemical pActivity 5.54
- BTK (Bruton tyrosine kinase): biochemical pActivity 5.22
- CDK4 (cyclin dependent kinase 4): biochemical pActivity 5.55
- CDK5 (cyclin dependent kinase 5): biochemical pActivity 5.82
- CDK5R1 (cyclin dependent kinase 5 regulatory subunit 1): biochemical pActivity 4.43
- CDK6 (cyclin dependent kinase 6): biochemical pActivity 5.61
- CDK9 (cyclin dependent kinase 9): biochemical pActivity 5.67
- DAPK1 (death associated protein kinase 1): biochemical pActivity 4.88
- DAPK2 (death associated protein kinase 2): biochemical pActivity 5.51
- DAPK3 (death associated protein kinase 3): biochemical pActivity 5.63
- DYRK1A (dual specificity tyrosine phosphorylation regulated kinase 1A): biochemical pActivity 5.63
- F2 (coagulation factor II, thrombin): biochemical pActivity 4.66
- FFP: biochemical pActivity 4.25
- GAA (alpha glucosidase): biochemical pActivity 4.65
- GSK3B (glycogen synthase kinase 3 beta): biochemical pActivity 5.71
- IAP: biochemical pActivity 4.18
- ITK (IL2 inducible T cell kinase): biochemical pActivity 5.7
- JAK2 (Janus kinase 2): biochemical pActivity 5.03
- JAK3 (Janus kinase 3): biochemical pActivity 5.37
- KDM4E (lysine demethylase 4E): biochemical pActivity 4.8
- KMT2A (lysine methyltransferase 2A): biochemical pActivity 4.6
- MAOA (monoamine oxidase A): biochemical pActivity 5.38
- MAPT (microtubule associated protein tau): biochemical pActivity 4.8
- MCL1 (MCL1 apoptosis regulator, BCL2 family member): biochemical pActivity 5.81
- MEN1 (menin 1): biochemical pActivity 4.6
- NPC1 (NPC intracellular cholesterol transporter 1): biochemical pActivity 5.25
- PSMD14 (proteasome 26S subunit, non-ATPase 14): biochemical pActivity 4.62
- RECQL (RecQ like helicase): biochemical pActivity 4.6
- STK17A (serine/threonine kinase 17a): biochemical pActivity 5.23
- STK17B (serine/threonine kinase 17b): biochemical pActivity 5.99
- SYK (spleen associated tyrosine kinase): biochemical pActivity 5.33
- TEK (TEK receptor tyrosine kinase): biochemical pActivity 6.02
- TGR: biochemical pActivity 4.3
- XDH (xanthine dehydrogenase): biochemical pActivity 5.51

Compound: SULFURETIN
